RNA-binding protein and cell line: FASTKD2 K562
Species: Homo sapiens
Database: ENCODE eCLIP, as collected in the RBP Gene Set Collection v1.0
Content: genes whose RNA carries reproducible eCLIP peaks of the protein in the named cell line

Bound RNAs (319):
ABCC4, ABHD17A, ABHD5, ACTB, ADARB1, ADD2, AGAP1, AGPAT3, AHDC1, AHNAK, AKAP6, ANKRD11, ANP32A, ANP32B, ARF5, ARHGEF12, ARID1A, ARID3A, ARL15, ARMC3, ATN1, ATP11A, ATP2B2, ATXN2, ATXN2L,
B4GALNT4, BBC3, BCL2L2-PABPN1, BICRAL, BIRC6, BRD4, BSG, C10orf90, C21orf58, CANX, CAPN15, CBFA2T3, CBX4, CCT6A3P, CD69, CD81, CDKN1B, CDYL, CERS6, CHD1, CLOCK, CLTCL1, COPB1, CORO1C, CPSF1,
CREBRF, CSMD3, CSNK1D, CTBP1, CTCF-DT, CTNNB1, CYBRD1, DAZAP1, DCUN1D4, DDIT4, DDX39A, DDX3X, DDX5, DHFR, DLGAP4-AS1, DNAJC16, DPH7, DRD4, DTX2P1, DTX2P1-UPK3BP1-PMS2P11, DYNC2I1, DYNLL2, E2F3, E4F1, EGFL7,
EHMT1, EIF4A1, ELF2, ELOVL5, ELOVL6, ENSA, EOLA2-DT, ESRRA, ESRRB, FADS3, FAM178B, FASN, FLVCR1, FMC1-LUC7L2, FOXK1, FOXRED1, FSCN3, GABBR1, GAK, GAS5, GATA2-AS1, GIPR, GNAS, GNB1, GNB2,
GNPTG, GPX4, GREB1, GSE1, HBP1, HEXIM1, HMGCS1, HMGN2, HNRNPA0, HNRNPA1, HNRNPA3, HNRNPH3, HNRNPU, HNRNPUL1, HNRNPUL2, HNRNPUL2-BSCL2, HOXB7, HOXB9, HSP90AB1, ICAM5, IER2, IGF2BP2, IL1RAPL2, ILRUN, IPO7,
ISYNA1, JAG2, JARID2, JPT2, JUN, KAT6A, KCNJ6, KCTD15, KCTD9, KDM4A, KDM4B, KDM5B, KIAA0825, KLF10, KLF3, KLHL24, KPNA2, LARGE1, LARP1, LIG4, LINC00115, LINC01237, LMNB1, LUC7L2, MAD1L1,
MAFG, MAP2K7, MAP4K4, MCM7, MED16, MIB2, MICALL2, MINK1, MIR126, MIR142, MIR142HG, MIR17, MIR17HG, MIR18A, MIR19A, MIR20A, MIR223, MIR223HG, MIR3667HG, MIR451A, MIR93, MLF1, MLLT10, MNMIP1, MORF4L1,
MSI2, MTND6P22, MTND6P3, MTND6P4, MXI1, MYLIP, NAB1, NAMPT, NCAPG2, NCKAP1, NEAT1, NECTIN1, NFE2L2, NFIC, NHSL2, NIPA1, NME4, NOL4L, NORAD, NOXA1, NPM1, NSD2, NUCB1, NUFIP2, NUS1,
OAZ1, OPA1, OPLAH, PABPN1, PALS2, PARG, PCBD2, PCF11, PCGF3, PDAP1, PDIA3, PFKL, PGAM5, PGAP6, PGGHG, PHPT1, PIEZO1, PIP5K1C, PITPNA, PKD1P6, PKD1P6-NPIPP1, PKNOX1, PLEKHB2, PNCK, PNMT,
PPP1R8, PPP2CB, PPP2R2D, PPP2R5C, PRPF19, PRRC2A, PRSS21, PSME4, PTAR1, PTBP1, PTK2, PTP4A2, PTP4A3, PTPN12, PUM1, PUM2, QSER1, R3HDM4, RABL6, RAC2, RANBP1, RBM14, RBM14-RBM4, RBM27, RHEX,
SDCCAG8, SEMA4C, SEMA7A, SENP3-EIF4A1, SETBP1, SLC39A7, SLC4A2, SLC6A8, SLC75A1, SNCAIP, SRP14-DT, SRRM2, SRSF5, SRSF6, SS18L1, STAT5B, STK25, STRBP, STX4, STXBP2, STXBP3, SYNCRIP, TAB2, TAF1, TAF15,
TAF4, TCF25, TFG, TFPT, THUMPD3-AS1, TMC6, TMEM259, TMEM74B, TNK2, TPM4, TRABD2B, TRIB3, TSLIG3B, TTC3, TXNIP, U2AF2, UBC, UBE2J2, UBR5, UBXN6, ULK1, UNKL, USP12, USP32, USP36,
VCL, VEGFA, VKORC1L1, WNT5B, XPO1, YWHAZ, ZBTB7A, ZBTB7B, ZEB2, ZFAND3, ZFPM1, ZFYVE9, ZNF316, ZNF385D, ZNF514, ZNF536, ZNF609, ZNF706, ZNF768
